Organism: Homo sapiens
Source: Enrichr library ENCODE Histone Modifications 2015
Set type: genes marked by a histone modification in a cell type, from ChIP-seq
Resource: http://genome.ucsc.edu/ENCODE/downloads.html

Genes (2093):
CERS2, ZNF264, PANK2, LRP11, EFEMP1, EIF3F, CALM2, CHD9, UBE2S, CGREF1, ZNF571, ALKBH7, CORO1A, NDC1, P2RX5, CPT1C, LMNB1, POC1B-GALNT4, WASH2P, SNORA50C, PMF1, ZNF711, ZNF625, MCM8, CA11,
SLC2A8, NAGS, LOC100130581, LOC400891, CIDECP1, PARP16, SNRPA, OIP5-AS1, FER1L5, CXXC1, CDC14B, LONRF1, DCC, PALM2AKAP2, GPR173, LOC100130451, CCDC181, MRC2, CDC6, RFC5, ZNF784, RNF38, CFAP206, CTBP1-DT, PPP6R3,
C14orf39, LOC283194, CPOX, PIGU, FMNL1, POLR2J3, TMEM62, PLEKHM1P1, ZDHHC14, SNORA13, IRX5, ORC4, NPDC1, NME3, MPZL3, KLC2, MIR933, EBF2, KLHL35, TM9SF2, SUPT7L, PCDHGB5, POC1B, TCP11L1, ALKAL1,
PSMB5, HIPK3, XKR9, HMG20A, PTPN11, CARINH, PSCA, LOC645513, MIR3678, TNK1, RXFP3, CCDC117, CHCHD10, NIPAL4, CREG2, BRME1, DNAJC28, ZNF688, AARD, RNF19B, NEK8, DOCK1, ELAPOR1, GTPBP3, POLE,
PIGB, GAS2, GTF2H2C, COQ6, EPHB1, CNOT9, NUAK1, CEP68, TOPORS, RNF146, POGK, ENKUR, CR1L, JTB, YME1L1, H4C2, PAIP1, PHF14, LOC148709, NICOL1, FBXL4, PITPNC1, MAT2A, ANKRD20A1, METTL8,
ANKRD13C-DT, ABTB1, MIR9-2, CSPP1, TENT4B, MOB3A, FAABTP, DLG4, LRCH3, SOX2, NR2C2, MIR3661, EFHD1, GULP1, NUS1, ZCCHC12, NCAPD2, EFNA4, FBXL19, DDX1, TMTC2, OXSR1, LOC439994, LEMD2, ZRANB3,
TMEM91, SNORD54, RPRD2, ARHGAP17, MRPL13, DOCK8, MDGA1, EML5, CAMK1G, H2BC21, UNC45A, FLII, PTPRJ, FSIP1, KLHDC1, IER5, SLC4A1AP, NBPF1, CDON, LANCL2, MADD, LLGL1, MAP3K1, AP1S3, ZNF709,
SCG2, PMS2P5, AGPAT1, PILRB, PLEK2, LOC100630923, PPP2CB, OCRL, SNORA78, DRC7, PCOLCE2, CCDC171, ELMO2, ABCG4, MKRN1, ING1, ABCD2, UPF2, ZNF850, CLCF1, LOC643733, ULK1, SETD7, KCTD9, LIG3,
CLCN4, LBH, CHD3, ZNF582, NUDT19, PGAM1, RAB43, DELE1, MRI1, MRPS12, COL25A1, MZT2B, SNORD48, ALKBH5, FAM222A, PES1, NOTCH2NLA, TMEM109, UNK, KIF5A, CYB5R2, ANKHD1-EIF4EBP3, TMEM198B, MEGF9, DCPS,
PLCD1, THAP3, FSD1L, DISP3, HTRA2, IDH2, PAPOLB, MTMR1, ENDOG, ZNF503, LOC154761, DMC1, IVD, THEM4, NKTR, NME6, RAB21, LOC100131366, CDIPT, LAPTM4B, ZNF771, ZNF442, IFI27L1, PMF1-BGLAP, POLR3GL,
GPAT3, FBXL15, ARFGEF1, LIX1L, CITED4, ECT2L, RPP40, RDH14, UBN2, KCNT2, PAXIP1, PI4K2A, SNORD25, GINS2, AUNIP, NCR3LG1, FAM217B, HECTD4, DPY19L3, HEXIM2, BOK-AS1, TTC9, WDR26, HMSD, STK11,
RASA2, KAT6A, SLC35D3, PAGR1, NRSN2, ISY1-RAB43, LHPP, CUL4A, RAPGEF3, ZBTB20, EPM2A, SPATA32, NEK6, MTMR2, GPAT4, LOC729178, LOC283089, EOGT, CLN5, ZHX2, ZNF789, ANKEF1, OCEL1, NUBP1, CASZ1,
PIP5KL1, ZNF570, ANKLE1, SLC12A5, SIX4, LAP3, NUCB2, RANBP9, ITGAV, RFX8, LOC100505702, ETS1, LOC202181, LOC100506874, DYNC1I1, MTHFD2L, SMAD3, GJA3, TBCK, SMIM43, TONSL, STX7, VPS4A, H2AC15, CHSY1,
CACNA1D, DNPH1, NEURL3, DUSP2, CAMSAP1, SYNGR1, SLC36A1, HFM1, TEFM, SIRPA, SMIM7, ERAP1, SLC25A10, ITGA3, SUZ12P1, EXTL1, EXTL2, HIGD2A, LAPTM4A, UNC13A, PPIL6, PCDHB15, SELENOH, CBX3, TRIM41,
LOC100505876, DGKD, UXT, RNF43, PLEKHG2, ARL6, HSD17B7P2, IFT80, PPP3R1, HAPSTR1, TFAP2E, USP34, HERC1, LOC728819, KRT18, TAB2, TAF4, THAP7, PLPPR1, HEATR6, HAP1, LGALSL, SYN1, ZNF595, ZNF440,
DAGLA, ZNF782, WIPF1, DSG2, ZNF84, GTF2A1, H2AC20, MXI1, FRMPD1, DRC11, TSGA10, RNF138, KCNAB2, KCNH6, STX10, MARCHF4, TGFB3, SMC3, FAM110D, EEF1DP3, DOCK2, MARCHF9, HAS2, DNAH10, SGMS2,
ELP6, SPINT1, PCDHGA1, EREG, LOC100132774, LINC01138, EPC2, YBX1, LINC00265, NDP, C11orf91, LOC220906, LAGE3, PIEZO1, KDM4A, ZNF697, NT5DC1, ASXL1, LOC150776, SNORD75, CHMP6, AGBL5, ZMYND10, YWHAQ, MIR2682,
IDH3A, UBN1, PDE7A, ADRB2, PLAA, ZNF414, GTF3C4, ERICH3, TMEFF1, SNORD50A, ITPRIPL1, ZNRF2P2, SS18L1, APP, LOC647323, LRRC34, STEAP4, ELF4, SIMC1, CHMP4C, SLC8A3, ACBD6, FAHD2A, MIR4505, FDX1,
ZNF165, NRAS, AMACR, CCSER1, CACTIN-AS1, PCDH17, ANKRD45, PABPC3, MIR1470, FAM151B, SERTAD4, ARHGAP31, BMS1, FIS1, LOC100287616, PJVK, VDAC1, LOC284798, TBC1D9B, LNPEP, ZNF658, NOL4L, FRAT2, KCTD14, ZFTRAF1,
ZCCHC2, ZNF883, MIR92B, ATXN7, PRKAR1B, SENP7, ZNF491, CPSF3, TMT1A, JOSD1, POLR1G, ZCCHC14, PLEKHO1, ZNF22, ISL1, ABCG2, RPP38-DT, PRKD1, NPEPPS, LOC338651, PTGFRN, LOC387647, HAPLN3, ADAMTSL1, DNAH11,
MYO1D, MATCAP1, ANKRD18B, SWSAP1, PKN3, BOK, NAP1L4, CKS2, FEM1B, PRKCE, H3-3B, ATRN, CCDC61, TBCE, YAE1, KIAA1586, GPR68, PELO, CTDSP1, QKI, TBX2, LOC389247, SLIRP-OT1, RNF31, EXOSC8,
SORT1, TIMM13, FLJ43390, COLGALT2, FAM168B, C1RL, STK25, FIZ1, CLPB, H2BP1, LOC100505678, KANK3, NICN1, DHX30, ZNF843, LOC100131289, SNX5, TICRR, PLEKHA8, CENPM, PFN4, SLC25A14, ADRA1B, RAB3C, TOB2P1,
H4C3, KIF9-AS1, PFDN4, LACC1, ADAMTS17, H4C1, PARP9, FUZ, PKD1, ZNF628, UPF3A, IL17D, FANCE, RIPK3, MRPS28, ZNF334, NCS1, JADE2, SRSF8, RAB40C, MYRIP, RAB18, PYGO2, A1BG, FREM2,
STX3, DERL3, ZNRF2P1, GEN1, GARS1, LOC100507401, SEMA5B, MIR3656, ANOS1, SLC33A2, LOC100507589, APOBEC3C, H2BC12, AMPH, CYP46A1, MCF2L2, FBXO30, PAICS, EVC, NPAS3, MYORG, ACOX1, DIS3L2, GARIN5A, KLHL17,
MORC2-AS1, KCMF1, LOC100131193, MAP1S, CASP9, GCDH, ANAPC11, RPL32P3, DGCR8, MCM7, PRKG1, STRIP2, APIP, ZFP36L1, NPHP3-AS1, LOC100505854, SLC16A13, VGLL4, ARMC5, IGF1R, AHSA1, ZNF133, B4GALT4, ARPC4-TTLL3, MCFD2,
NAV1, RGPD8, HIPK1, AFG3L1P, SNRPC, ZNF335, COL6A4P1, REEP6, ZXDB, SRP54, KCTD20, LAMA3, ARMC3, METTL18, PPP1R12A, ATOSA, HENMT1, NUDT16L1, MEMO1, SERPINB9P1, CACYBP, TADA3, NFATC2, ZNF787, SMCHD1,
FANCA, NTN4, ZNF365, SNRPD3, CDK2AP2, RORB, HECW2, MIR30A, MAML1, FRMD5, SEC23B, TRMU, UBXN2B, MAP3K3, SH3BGRL2, TVP23C-CDRT4, KLHDC4, ZXDA, PARD6B, TNRC18, IMP4, INAFM1, LRIG3, RHEB, COQ10A,
IGFBP4, ICE1, E2F8, LOC728392, NEDD4, BCO2, CHMP4A, AHCYL2, DLG1, OTUB2, BCL11A, KIF1B, ENKD1, TNRC6A, RPSA, GPSM1, MIS12, ZNF555, TRIM62, JHY, LINC01465, CYRIB, MIR21, ZNF69, PTPRD,
DIPK2A, SMO, KHDC1, MRPL4, CHPF, RAET1K, PPFIBP2, SEC22C, NEK10, DKK2, ADGRA3, PRMT2IP, CCDC22, CNTNAP3B, H3C3, AMIGO3, SCYL2, EXO1, RAB33B, CMPK2, LIF, LOC440700, STK11IP, MICAL1, MN1,
PLEKHH2, LOC100134368, PROS1, TNC, MIER3, BLMH, GATD1, FYTTD1, MYB, PCDHGA10, EGR4, JAK3, BAIAP2, ANKRD27, WASHC2EP, PLXNB3, LOC100630918, OAS3, LUC7L, B3GAT2, PER3, HNRNPDL, SEMA4B, CDO1, CNN2,
MTHFS, PHLDA3, UBTF, KIAA0513, ARL2, OGFR, INCA1, STOX2, TLE2, TEP1, RNF185, ALDH16A1, LENG8, ESM1, DDHD2, LOC286059, NMB, CCDC102B, ACTL10, UGCG, RTL8A, RAVER2, LOC644554, POLR3D, LOC100288846,
H2BC26, LOC728613, GSTM1, FOXO4, DENND1B, DACH1, ING5, ADAMTS7, ZNF587, TMEM123, CCDC85B, TYW1B, SH3BGRL, TMEM181, CGGBP1, SLC71A3P, KPNA3, ANKMY1, UBE2A, TEN1-CDK3, SLC16A12, ARHGEF11, DLGAP1-AS1, SNORA14B, SLC37A2,
LOC100286793, LINC00574, SLC45A3, ARSD, MEX3A, PAFAH1B2, NHLRC1, SP1, AQP5, CCDC28A, PKIG, CTDSPL2, JRK, CORO7-PAM16, FST, PBX4, ARPC4, PCYOX1, HLA-L, MTCL3, ZNF322, CFAP68, LOC100506474, UTS2B, SP3,
ADNP2, TMEM201, SCD, PSME1, SHROOM1, CBLL1, KLHL18, PPP1R37, WDR70, THOC6, BCO1, RPS6KC1, CT62, EYA4, H4C9, PXK, RAB6D, SEC11C, RNF103-CHMP3, RABEP2, MINPP1, LOC100216001, YJU2, GALNT6, GSTP1,
C1orf216, PLCXD2, HIP1R, GABPB1, SAMD5, CKAP4, CABCOCO1, FMNL2, TERF1, WHAMMP2, LRTOMT, WWTR1-AS1, RPA1, CDC123, WBP4, LPIN3, FAIM, FAM171A1, ZNF783, AMOT, CNPY3, CDH9, KY, SLF2, SNORD68,
NR6A1, CFAP184, EGLN3, AS3MT, RO60, FXR2, ZNF747, MIA3, PCGF1, SIAH1, LARP1B, TXLNA, LGR4, AGPAT5, TXNL4B, KIAA0319, VCL, MIR3613, CCDC110, CTBP2, CA12, CNPY2, C5orf24, MIR199A1, TDRP,
RPSAP52, IQGAP2, USP3, KIRREL2, ACOT7, RPSA2, HIGD2B, UBE2H, CCDC142, GLYCTK, SNAP23, LOC100130992, DNA2, CHST3, TPD52, MIR210, KATNAL2, IL6R, CDK5R1, LMNTD1, SRGAP3, ZNF581, MICOS13, ZFYVE28, LOC100507032,
ABCE1, DZIP1L, POC1A, NIPAL2, GPN1, LINC00954, CLTC, NFE2L2, LINC02872, CDK20, LOC100288198, ENPEP, MIR1292, PNRC2, ZNF101, LRRCC1, SNORD49B, SPTSSA, ADAM12, TUBGCP2, BMP2, DBIL5P, RCAN1, MIR1245A, ZIK1,
KLF13, KMT2A, BRWD1, RPS27L, FBXW11, ESRRA, IFT172, LNP1, EFNB2, KLF9, SEC11A, EBF3, MFSD8, TLR5, KIF24, DHRS4L1, ZNF625-ZNF20, SHH, NPHP1, FBXL13, SLC41A1, LOC100128811, GSTM4, SLK, STPG2,
NPL, NUDT15, TGOLN2, SLC39A10, GSDMD, ABCD1, PRPSAP1, PANK4, RPL23AP7, LINC00240, HTR7, NIPA1, MEIS1, EXOSC6, ZFX, SLC16A9, SLC5A3, MRPL53, SNORA7A, CLPSL2, NUDT12, DPY19L2P2, CPEB2, ADAMTS15, ENY2,
PEAK1, RANBP2, TGIF1, PCNT, GGA1, FBXO45, ZFAND1, TCF7L2, MANSC1, HEXIM1, IFI44L, KBTBD8, CCDC71, MIER2, CCNT1, CSRP1, DCAF15, RASL10B, EPHA5, H2BC6, CTSA, RAB2B, FAM184B, ZNF417, PYY,
PBXIP1, BCAP29, FMO5, METTL2A, MIR3936HG, ZNF503-AS2, ZNF16, KCND1, TOE1, TRAF3IP2-AS1, SLC12A2, SNORA65, SLC71A1, LOC339874, VMA22, LOC100506757, UBLCP1, GALNT16, POM121, CLUHP3, DBX2, LOC402160, PPFIA3, HNRNPUL2, NFIA,
PEX14, C1QBP, NES, IFT25, ME1, FABP5P3, CXCL2, MIR4754, FHIP1A, HOXC9, PCDHA7, CCSAP, GMPR, TBC1D1, C12orf56, WBP1, AIMP2, MAST2, NIPSNAP3A, RPS9, LOC255480, CDK11B, TAF3, CTNNA1, ZNF510,
RARRES1, MRTFA, LOC100302401, GPR75-ASB3, AAK1, KCND2, ISY1, ATRAID, LOC100288974, TMEM204, TBCD, DRAM1, PLAUR, TLR3, PAM, CA5B, LOC220729, LOC100132352, SNORD61, ENO4, GRHL1, CA2, MTBP, FTSJ3, NKD2,
ZNF702P, ORAI1, LGALS8-AS1, PKIA, SEC24B, PLOD3, TBXA2R, LOC641298, KHDRBS1, LOC643837, NXN, ZNF75A, SS18L2, LOC728743, RPS19, ABCG1, FLT1, ACTRT3, SCAND3, PRKCA, YWHAH-AS1, ADORA2B, RUSC1-AS1, HIVEP1, FAHD2B,
BCR, VAMP4, ITPR2, CDYL2, LYRM4, INPP5E, DYNC2I2, CTHRC1, GNG5, MTARC1, ZNF629, STON1-GTF2A1L, GBP1P1, IGFBP3, SNTB2, MAP7, DMXL1, XPO6, LOC643339, REV1, MEAF6, HMGB1, MIR1539, MRPL48, GID8,
LRRC47, ZDBF2, GCLM, PCDHGB7, CTSO, KCNIP4, RIPPLY2, LOC100133315, TRIM7, LINC-PINT, PNMT, FAM163A, CFL1P1, CENPS-CORT, GDAP1, ZNF652, P2RY2, C1orf220, ACIN1, TMEM131, PAK6-AS1, MIR1469, MAP4, LOC401463, LOC100287177,
DYRK2, SHOC2, SNORD55, ATP8B3, ZNF773, VSTM5, BMP1, GLUD2, LTBP1, MPV17L, IFT70A, B3GNT9, C17orf75, IMMT, PID1, LOC100506649, GDPD5, LENG9, RAET1G, CC2D2B, PRR15, KMT5B, ELFN2, TRIM2, FZD2,
LETM2, CLEC2B, NR2F6, LOC100507466, IFT70B, IRF7, SUSD5, LENG1, CENPBD1P, PCDHGA3, PNMA8A, EML1, GBE1, LOC100506428, EGFEM1P, MBD3, TRAF5, CCDC169-SOHLH2, PPIL1, TMEM192, PDIA3P1, EPB41L3, LOC100129387, CHORDC1, SPRED1,
SSR4, PCDHB14, LTBP3, SLC18B1, MATCAP2, HMGN4, MASTL, KCNH4, TM2D1, ACAD11, ZFAND3, ADAT3, DYDC2, C2CD5, ANXA4, RAB27B, CTDSP2, KIF18B, CD2AP, MIR4683, PMS2P1, CACNB4, NPRL2, PLEKHA2, RAB13,
TMEM205, BOC, HDAC4, ZNF574, TNRC6B, PPP1R35, TPX2, MIR199B, CCDC28B, AGL, MACROD1, FJX1, KAT2B, OTULIN, TMEM221, SCIN, MRM2, SNTB1, SLC25A33, ADAMTS5, LOC100128338, MAPKAPK5-AS1, RRAGD, RBL1, TAF5L,
RTN4RL2, SDC1, BMP8A, ZNF653, CAHM, FOXN2, CYP2J2, GPR150, SCCPDH, ZBED3, IFIT2, IK, KHDRBS3, ZFAT, LOC100130275, SCN3B, THSD7A, CEP63, TPRN, ITGB8, TVP23B, LOC100133991, DHDH, KIF13B, CROCC,
CRYZ, COPS8, B3GNT4, DYDC1, RAB19, LOC100506930, RASSF7, NUDCD2, PADI2, BAZ1A, SOX12, SUGT1, WASHC2A, ATP6AP2, NIPSNAP1, COL8A1, IL1RAPL1, CRY1, ZNF833P, PTS, LRRC24, PCDHGB4, FADD, MCMBP, PET117,
NONO, ALDOC, LOC100128640, CCDC134, USF3, SUPT3H, LOC93622, TAC1, GTF2H2C_2, TLL1, ABHD14A, LRRC71, ZYG11A, ABHD1, UNC80, DEPDC7, ART5, PTP4A1, RXFP1, ZNF775, BST1, OTX1, TAF6, YY1AP1, C6orf147,
CCDC51, MAF, ZSCAN12P1, QNG1, ZBBX, FDXACB1, RPS10-NUDT3, DNMBP-AS1, HTT-AS, ARRDC2, TTC32, CRLS1, RALY, TLR2, LRRC45, ZFYVE9, MGST3, THAP10, PCBD1, ARL2-SNX15, LRRC42, RPL27A, CDCA2, NFKB1, DIS3,
EIF1AX, APEH, ZNF57, MPHOSPH10, WHAMMP3, THAP7-AS1, LOC643037, AOX1, CFAP144, MIR3655, CIMIP6, LOC440356, IRAK3, DORIP1, HLCS, GALT, HEXD, JAZF1-AS1, ITPKC, LOC100128788, MTARC2, RFC4, BMPR2, DHX57, NHLRC4,
PCBD2, RIMS1, DIP2C, DBF4, KCNF1, XKR8, H4C12, RPLP1, TIMELESS, PCDHGA7, DCLK2, AURKB, RBKS, TRIM25, PCDHGA6, CEPT1, SYNGR2, ERC2, PFKFB4, PPP1R13L, TTLL11, APOM, LAMTOR5, ZFP69, MOB2,
ACVRL1, MIR423, ZNF318, COL7A1, CENPS, ARHGAP11B, NCKAP5, EDF1, PIGX, RASA4, ACADL, ZNF740, ABHD6, CLN3, CAPS2, SERF2-C15ORF63, NAPG, SLC22A16, ZNF763, CLHC1, YPEL2, LOC100289561, GADL1, APOD, CDK13,
INPP5J, EIF3L, CLVS2, PCDHGA4, LOC100506033, PF4, ERVK13-1, PGBD2, PCDHGB1, CENPT, LOC100507055, CRIP3, FAXC, MIR193A, CLSTN1, PCDHGA9, HSF2BP, H3C2, RFTN2, GLIPR1L1, SGSM3, RAD21-AS1, PCDHGA5, MREG, CCDC90B,
APBB1, CADPS2, EIF4G3, SIAH2, COXFA4L3, MBNL1-AS1, CFAP300, HMBS, RNF5P1, LOC728723, CCDC138, POLG, LTBP2, ADIPOR1, TMEM138, P3H3, MIR4449, GRIA3, F10, SLC22A4, ACTA2, MANF, CCDC169, CDH2, VGLL3,
KCTD8, ZNF428, THAP8, FKBP8, INKA2, NDUFA11, ZNF815P, HTR1E, LOC729678, LTA4H, EFCAB10, ENOSF1, SFRP4, SHOX2, SNX25, GRB14, CDK11A, ZBTB44, E2F2, RPL15, WDR45, LOC100507173, OTUD1, EWSR1, RUNDC1,
CPE, PAQR5, MAP3K6, FAM185A, RANBP1, MEIG1, ZMYND11, CTC1, MLEC, PDXDC1, NOS1AP, DGKH, NACA, C1QTNF1, AUTS2, PLXNA4, LOC80054, ELL3, CCDC81, ILDR2, SYPL1, FMC1, FUT2BP, KCNK6, C1RL-AS1,
PPM1B, TYW1, UBXN8, GRSF1, ZNF718, LOC100144602, UBQLN1, NUP160, H2AC13, DR1, VAMP3, SMYD2, CA13, DNAJB12, TNIK, PRPF3, PNPLA7, NAP1L3, OXA1L, DICER1, GCLC, BTD, KCTD16, FIBCD1, COX15,
YAP1, MED11, SH3GLB1, TACR1, PCDHGB2, SNAI3-AS1, BCL10, TMEM86A, NOCT, JDP2, RASSF1, SMIM13, TMEM240, CSAD, GABPB1-IT1, KLC4, CLDN23, POU3F2, LOC100506394, FKBP5, LOC100288069, SESTD1, OPRL1, KIAA0586, PIGS,
ZNF22-AS1, SSH2, UBE3C, MIRLET7E, PRDM10, FAM76B, FAM86DP, ZNF518B, C1QL4, TNFAIP3, MYCBP2, KNL1, BAZ1B, ALDH5A1, PTPA, SOX5, CASD1, CD55, CDK2AP1, HECTD3, AMER2, PRDM10-DT, ABCB8, TIMM9, ITGB5,
SYT9, LOC100133091, COL1A2, GPHRB, SPACA5, LRRC61, RPS10, PRNP, OCIAD2, CCZ1B, APOC1, SHISA4, TEN1, BAHD1, CENPO, OTUD3, XKR6, H2BC15, ARHGAP12, AKAP8, CNNM2, TRIM47, TMEM63A, SH3GL2, STXBP5,
SMURF2, SLC71A2, GPR19, HTT, NUDT5, NPAS1, PTP4A2, HSD17B7, TRIB3, PCDHA3, CCDC144BP, PER2, DIS3L, CUL2, PPP1R3G, NECTIN3, GGTA1P, RUNX1T1, TSPYL3, FLJ30679, LOC642846, UAP1L1, IL10RA, EFNB3, EXD1,
PFKFB2, ALG14, CIT, MAPK6, EIF6, LOC100499467, SGF29, NME5, VPS37C, SETD1B, ELAVL2, PDE3A, H2AC4, ANKRD13A, H2AC14, NPC1, STX8, PLIN2, RPL23AP82, CDC42BPA, RYBP, COQ3, CLSPN, LOC100506385, ARHGAP29,
HS3ST3B1, VWCE, SPEN-AS1, MAGEL2, ABHD14A-ACY1, ARAP3, SAXO2, KAT6B, TIMM8A, ZNF792, COPG2, BYSL, GLUL, MTMR9, CYB5D2, ANKHD1, PROSER2, MNT, TMEM185B, FASTKD2, ZNF252P-AS1, WNT10B, ANKRD36BP2, NAP1L1, TYW5,
CORO1B, CAMK2D, FAM117B, DPH6, PAXBP1-AS1, ZNF700, ZDHHC21, ZSCAN16, SETD2, ERBB4, ISL2, PTGR3, GNG8, GPR137, PLCB4, FBXO16, SYNGAP1, TMEM17, HERC3, LOC100130950, NOVA1, AP5B1, SMAD4, LOC100132111, LOC340544,
LOC338799, LDHC, SHROOM2, LOC440434, IDI1, UBE2V2, H2BC7, RTN1, DNAI1, DNAJC7, ZCWPW1, BID, MIR424, SNORD18A, SCAMP2, FBN2, GLIDR, SAMD12, DRC1, AP5S1, AKAP13, H6PD, NMT1, GPR75, PPP1R1B,
TBC1D30, GALNT5, YIPF6, PYGO1, RUBCNL, ZNF793, TPRA1, GLT8D1, CLDN12, CTDNEP1, THAP4, NTPCR, PATJ, CREB3L1, H2AC16, EFCAB7, INGX, MRPL28, ZNF75D, ZNF431, CYP39A1, ARIH2OS, CMTM7, PPP2R5A, CHRNA5,
CNOT2, LSM5, FAM111B, LOC100506686, VAT1L, ZNF583, CORO2B, CBS, DPY19L2P4, ASPHD1, CDC25A, SHPRH, DTWD2, MBNL3, NRP2, SCUBE3, SHFL, CCM2, ZNF717, AP3S2, ZSWIM4, SUMO3, RNF207, TMEM74, ARHGAP20,
ZNF777, FBXL3, STARD4, NAGLU, RMND5A, LOC400752, PTMA, ZNF239, APH1A, IDE, KCNK13, UBR5, BACH2, RABL2A, NFE2L3, SEPTIN7P2, NDN, TP53INP1, MB21D2, MIR638, MROH8, RPP38, KCTD19, UBAC2, ARPP19,
DYNLRB1, ZSWIM2, MYO5C, FILIP1, SUZ12, ZNF878, SLC35E2B, SLC2A13, COIL, RASSF2, FLRT2, DRC2, COL23A1, PIP4K2B, ZNF446, BIRC3, FAM219B, LOC100506451, AR, LYSMD2, MESP2, ARID1A, KIF20A, POLR2J, EIF4E1B,
PHPT1, RIBC1, HDHD5-AS1, CD83, DDX39B, PCDHGB3, PTPN21, TRIM28, JAK2, TARBP1, FEM1A, AADAT, BACE2, UPP1, APLP1, SPCS1, KIAA1958, UBE2I, MYO19, ZNF844, BAG4, ARMC7, NRM, ZNF140, RPRM,
FBXL8, MAPK1, ARHGEF26-AS1, LRAT, MIR125B1, MIR330, CXADR, THRB, JAM2, ESPL1, ZNF473, EIF2B5, ZNF853, KCNQ5, CNKSR2, NAGK, ELOVL6, SEPTIN7P9, MIR17, DVL1, RTL8B, RHOC, ST6GAL1, ZNF286A, PC,
NUP153, ZNF175, MAP3K9, RNU6ATAC, H2BC4, DAPK1, COX10, ZNF493, LOC728084, REV3L, TEKT4P2, DDX31, EXOC2, PKHD1L1, CAPN1, CLPX, ATP10D, C2CD2L, PLXNC1, BRWD3, NOPCHAP1, GFRA2, MTUS1, C17orf107, LTC4S,
UBE2Q2, ZBTB16, LOC400456, RRP1, PTBP2, GLRB, HNRNPUL2-BSCL2, HTR2A, MBD6, LOC100507462, LOC389765, ANXA6, NEMP2, MARCHF6, DNAJC6, LRRC37A3, RAB12, ITGA10, C1orf35, DRC8, CORO7, MARCHF8, LOC100499177, FGF2, MYNN,
SLC6A6, SSTR2, SCN1B, WDR11, TMEM234, HAR1B, IRS2, TIGD7, CIMIP5, PSMB2, SHC4, ZBTB37, LINC00472, PIGG, TVP23C, PDXDC2P, SLIT2, GPR161, CLXN, MGC2752, SDK1, ZC3H14, MCRIP2, MAEA, RPL23AP53,
STUB1, CAMK1D, SLC39A8, SGK3, HOATZ, KCTD21, DKK1, FAM219A, PSMA4, DUSP19, SFI1, MOB4, CERCAM, ARL6IP4, ADGRB3, MC1R, ADAMTS2, TIGD3, PGGHG, SNORD43, MRPL57, TMEM53, ACVR2A, TIMM17B, TTC31,
DNAAF19, SNAP47, MLST8, SPMIP4, IGSF3, PSIP1, MAP2K7, CHST7, LOC400027, CUL3, RAB33A, TMEM170A, TTC23L, SNORD60, SCYL3, GPR37, TMEM42, SH2B1, LOC388906, GOLM2, CTNNAL1, ZNF419, H2BC18, LOC100505933, PALS2,
UBE2E1, LOC100128252, SVEP1, LY6S-AS1, YTHDF2, NBPF3, CEP41, P2RX5-TAX1BP3, MOGS, CDC7, RGMB, OAZ1, TMEM132E-DT, ZNF354C, HYDIN, SIX1, BMI1, MIR3189, CARMIL1, VIM, C20orf96, MIR3928, PPP1R9A, PCED1A, ZMAT1,
RASA1, RASL11B, ZNF33A, SLC1A3, LRRC8C-DT, LOC285074, GSTO2, ECI1, ASXL3, SETMAR, RPS2, LOC344967, FBXW7, UROS, VASN, ADPRH, ZNF799, SLC22A5

Gene set: H3K4me3 fibroblast of pulmonary artery hg19
